GO term: TACC/TOG complex
Species: Candida parapsilosis CDC317
Database: Gene Ontology annotations
Description: A protein complex that contains the transforming acidic coiled coil (TACC) protein and the TOG protein (Mia1p/Alp7p and Alp14, respectively, in fission yeast), and is involved in microtubule array remodeling as cells progress through the cell cycle. The TACC/TOG complex is conserved in eukaryotes, associates with microtubules, and shuttles between the nucleus and the cytoplasm during interphase.
Identifier: GO:0070850
Parent terms: is a intracellular protein-containing complex
Aspect: cellular component
Evidence codes: IEA electronic annotation

Genes annotated directly (1):
- CPAR2_201100 (uncharacterized protein): part of, IEA
